SIPA1L2
Homo sapiens, miEAA, miRTarBase mature

microRNAs (24):
- hsa-miR-573
- hsa-let-7a-3p
- hsa-miR-548ah-5p
- hsa-miR-520f-3p
- hsa-miR-4666a-3p
- hsa-miR-16-5p
- hsa-miR-3609
- hsa-miR-381-3p
- hsa-miR-3140-3p
- hsa-let-7f-1-3p
- hsa-miR-1284
- hsa-miR-548az-5p
- hsa-miR-543
- hsa-miR-300
- hsa-miR-98-3p
- hsa-let-7b-3p
- hsa-miR-484
- hsa-miR-219a-1-3p
- hsa-miR-3616-5p
- hsa-miR-548t-5p
- hsa-miR-302c-3p
- hsa-miR-7158-3p
- hsa-miR-4795-5p
- hsa-miR-103a-3p
